GO term: transcription factor AP-1 complex
Species: Gallus gallus
Database: Gene Ontology annotations
Description: A heterodimeric transcription factor complex composed of proteins from the c-Fos, c-Jun, activating transcription factor (ATF) or JDP families. The subunits contain a basic leucine zipper (bZIP) domain that is essential for dimerization and DNA binding. Jun-Fos heterodimers bind preferentially to a heptamer consensus sequence (TPA responsive element (TRE)), whereas Jun-ATF dimers bind the cyclic AMP responsive element (CRE) to regulate transcription of target genes.
Identifier: GO:0035976
Synonyms: Activating protein 1 complex; AP-1 complex; AP1 complex; transcription factor AP1 complex
Parent terms: is a RNA polymerase II transcription regulator complex
Aspect: cellular component
Evidence codes: IEA electronic annotation

Genes annotated directly: part of, IEA (5):
- FOS (Fos proto-oncogene, AP-1 transcription factor subunit)
- FOSL2 (FOS like 2, AP-1 transcription factor subunit)
- JUN (Jun proto-oncogene, AP-1 transcription factor subunit)
- JUND (JunD proto-oncogene, AP-1 transcription factor subunit)
- NFATC2 (nuclear factor of activated T-cells 2)
